Organism: Homo sapiens
Source: Harmonizome dataset HuGE Navigator Gene-Phenotype Associations
Set type: phenotype
Association: gene-phenotype associations by automated GWAS curation
Measurement: genetic association by text-mining

Genes (439):
AANAT, ABCB1, ABCG1, ACE, ACHE, ACTN2, ADA, ADCYAP1, ADCYAP1R1, ADORA2A, ADORA2B, ADORA3, ADRA1A, ADRA1B, ADRA1D, ADRA2A, ADRA2C, ADRB1, ADRB2, AGT, AGTR1, AKAP9, ALAD, ALDH5A1, ANK3,
ANKK1, APOE, AR, ARHGAP35, ASTN1, ASTN2, ATF4, ATF5, ATP10A, ATP1A3, ATP7B, AUTS2, AVP, AVPR1A, AVPR1B, AVPR2, BCHE, BDKRB1, BDKRB2, BDNF, CALCA, CALCB, CAMK1, CAMK2D, CAMK2G,
CARTPT, CCK, CCKAR, CCKBR, CDH10, CDH9, CHAT, CHRM1, CHRM2, CHRM3, CHRM5, CHRNA1, CHRNA2, CHRNA3, CHRNA5, CHRNA6, CHRNA7, CHRNB1, CHRNB2, CHRNB3, CHRNB4, CHRND, CHRNE, CHRNG, CLINT1,
CLN3, CNR1, CNTF, CNTFR, CNTN1, CNTN2, CNTN3, CNTN5, CNTN6, CNTNAP1, CNTNAP2, COMT, CORT, CRH, CRHBP, CRHR1, CRHR2, CRIPT, CRTC1, CSMD1, CSNK1D, CSNK1E, CYP17A1, CYP19A1, CYP1A1,
CYP1A2, CYP1B1, CYP2A6, CYP2B6, CYP2C19, CYP2C9, CYP2D6, CYP3A4, CYP3A5, DBH, DBI, DDC, DEAF1, DGCR6, DISC1, DLG1, DLG2, DLG3, DLGAP4, DLX2, DNMT1, DNMT3B, DRD1, DRD2, DRD3,
DRD4, DRD5, DTNBP1, EGF, EGFR, EN1, ESR1, FAAH, FAM120C, FEZ1, FKBP5, FMR1, FOXP2, FUS, FZD9, GABBR1, GABBR2, GABRA1, GABRA2, GABRA3, GABRA5, GABRA6, GABRB2, GABRB3, GABRD,
GABRE, GABRG1, GABRG2, GABRG3, GABRP, GABRQ, GABRR1, GABRR2, GABRR3, GAD1, GAD2, GAL, GALR1, GALR2, GALR3, GDF2, GDNF, GHRH, GHRHR, GLO1, GLRA1, GLRA2, GLRA3, GLRB, GMFB,
GNB1L, GNB3, GNRH1, GNRH2, GNRHR, GNRHR2, GPX1, GRIA1, GRIA2, GRIA3, GRIA4, GRIK1, GRIK2, GRIK3, GRIK4, GRIK5, GRIN2A, GRIN2B, GRIN3A, GRIN3B, GRIP1, GRK3, GRM2, GRM3, GRM4,
GRM5, GRM6, GRM7, GRM8, GRP, GSTM1, GSTP1, GSTT1, HCRTR1, HCRTR2, HOMER1, HOMER2, HOXA1, HSPG2, HTR1A, HTR1B, HTR1D, HTR1E, HTR1F, HTR2A, HTR2B, HTR2C, HTR3A, HTR3B, HTR4,
HTR5A, HTR6, HTR7, HTT, IFNG, IFT54, IL10, IL12A, IL1A, IL1B, IL1R1, IL1RN, IL2, IL4, IL4R, IL6, IMMP2L, IMPA2, INHBA, INPP1, KNG1, L1CAM, LEP, LEPR, LHCGR,
LIF, LYN, MAGI2, MAOA, MAOB, MAP1A, MC2R, MECP2, MLH1, MMP16, MSH2, MTHFR, NBEA, NCAM1, NCAM2, NDEL1, NEUROD1, NEUROD2, NEUROD4, NEUROG1, NGF, NGFR, NIPA1, NKAIN1, NLGN1,
NLGN2, NOS1, NOS1AP, NOS2, NOS2P1, NOS3, NOTCH3, NPPA, NPPB, NPPC, NPR1, NPR2, NPR3, NPY, NPY2R, NPY5R, NQO1, NR1I3, NR3C1, NR3C2, NR4A2, NRCAM, NRG1, NRG2, NRG3,
NRP1, NRXN1, NRXN2, NRXN3, NSD1, NSF, NSUN4, NTF3, NTF4, NTRK1, NTRK2, NTRK3, NTS, NTSR1, NTSR2, OPRD1, OPRK1, OPRM1, OSM, OTX1, OXT, OXTR, PAFAH1B1, PAH, PCNT,
PDE4B, PDE4D, PDXK, PDYN, PENK, PHF8, PI4KA, PICK1, PIK3CG, PLCB4, PLCD1, PLCD4, PLCG1, PLCG2, PLD1, PLD2, PMCH, PNMT, POMC, PPARG, PPP1R1B, PPP2R2C, PPP3CC, PREB, PRKCA,
PRKN, PRL, PRLR, PRODH, PTN, PYY, RAB2A, RAPGEF4, RARA, RARB, RARG, RASGRF2, RELN, RGS2, RORA, RTN4R, RXRA, RXRB, RXRG, S100B, SAT1, SCN8A, SCT, SDC2, SDK1,
SERINC2, SERPINA6, SHBG, SHMT1, SHMT2, SLC17A6, SLC17A7, SLC18A2, SLC1A1, SLC1A2, SLC1A3, SLC1A4, SLC1A6, SLC1A7, SLC38A1, SLC6A1, SLC6A11, SLC6A12, SLC6A13, SLC6A2, SLC6A3, SLC6A4, SLC6A5, SLC6A9, SLITRK1,
SLTM, SNAP23, SNAP25, SNAP29, SNAP91, SOD2, SST, SSTR1, SSTR2, SSTR3, SSTR4, SSTR5, SYN1, TAC1, TAC3, TACR1, TACR2, TFAP2B, TFIP11, TGFB1, TH, TNF, TPH1, TPH2, TRH,
TRHR, TSC2, TSNAX, TSNAX-DISC1, TUBA1A, UBE3A, UCN, UGT1A4, VDR, VIP, VIPR1, VIPR2, WNK3, ZNF804A

Set: Mental Disorders
